Curated Gene Ontology annotations of one organism
Evidence codes: IDA direct assay; IMP mutant phenotype; IPI physical interaction

negative regulation of DNA-templated transcription (biological process, GO:0045892)
- R-LORF7 (BZIP domain-containing protein): involved in, IMP (has input UniProtKB:P10360) PMID:21110861

negative regulation of DNA-templated transcription initiation (biological process, GO:2000143)
- d-meq (Deletion Meq): involved in, IDA (has input UniProtKB:Q80IW5; has input UniProtKB:Q6USD0; has input UniProtKB:Q9DGW5) PMID:17622612

negative regulation of apoptotic process (biological process, GO:0043066)
- R-LORF7: involved in, IMP (has input UniProtKB:P10360) PMID:21110861; involved in, IMP PMID:16203997

positive regulation of DNA-templated transcription initiation (biological process, GO:2000144)
- Meq (BZIP domain-containing protein): involved in, IDA PMID:17622612
- L-meq (BZIP domain-containing protein): involved in, IDA PMID:17622612

positive regulation of cell growth (biological process, GO:0030307)
- R-LORF7: involved in, IMP PMID:16203997

positive regulation of viral genome replication (biological process, GO:0045070)
- R-LORF7: involved in, IDA PMID:19692466; involved in, IMP PMID:19692466

regulation of transformation of host cell by virus (biological process, GO:1904187)
- R-LORF7: involved in, IMP PMID:16203997

symbiont-mediated activation of host transcription (biological process, GO:1990216)
- R-LORF7: involved in, IDA (has input UniProtKB:P18870) PMID:16203997

symbiont-mediated perturbation of host transcription (biological process, GO:0052026)
- Meq: involved in, IDA PMID:17622612
- L-meq: involved in, IDA PMID:17622612

extracellular region (cellular component, GO:0005576)
- UL1 (Glycoprotein L): located in, IDA PMID:11448035

host cell nucleus (cellular component, GO:0042025)
- R-LORF7: located in, IDA PMID:21110861

host cell surface (cellular component, GO:0044228)
- gH (Herpesvirus glycoprotein H C-terminal domain-containing protein): located in, IDA PMID:11448035
- UL1: located in, IDA PMID:11448035

p53 binding (molecular function, GO:0002039)
- R-LORF7: enables, IPI with UniProtKB:P10360 PMID:21110861

protein binding (molecular function, GO:0005515)
- Meq: enables, IPI with UniProtKB:Q80IW4 PMID:17622612; enables, IPI with UniProtKB:P18870 PMID:17622612
- L-meq: enables, IPI with UniProtKB:P18870 PMID:17622612; enables, IPI with UniProtKB:Q80IW4 PMID:17622612
- gH: enables, IPI with UniProtKB:Q77Q67 PMID:11448035
- SORF2 (Growth hormone-binding protein): enables, IPI with UniProtKB:P08998 PMID:11470922
- R-LORF7: enables, IPI with UniProtKB:P18870 PMID:19692466; enables, IPI with UniProtKB:P18870 PMID:16203997; enables, IPI with UniProtKB:P10360 (occurs in host cell nucleus) PMID:21110861
- UL1: enables, IPI with UniProtKB:Q8JLV0 PMID:11448035
- d-meq: enables, IPI with UniProtKB:Q6USD0 PMID:17622612; enables, IPI with UniProtKB:Q9DGW5 PMID:17622612

protein homodimerization activity (molecular function, GO:0042803)
- R-LORF7: enables, IDA PMID:19692466

sequence-specific DNA binding (molecular function, GO:0043565)
- Meq: enables, IDA PMID:17622612
- L-meq: enables, IDA PMID:17622612
- d-meq: NOT enables, IDA PMID:17622612

transcription factor binding (molecular function, GO:0008134)
- Meq: NOT enables, IPI with UniProtKB:Q80IW5 PMID:17622612
- L-meq: NOT enables, IPI with UniProtKB:Q6USD0 PMID:17622612; enables, IPI with UniProtKB:Q80IW4 PMID:17622612; NOT enables, IPI with UniProtKB:Q9DGW5 PMID:17622612
- d-meq: enables, IPI with UniProtKB:Q80IW5 PMID:17622612

Organism: Gallid alphaherpesvirus 2
